Organism: Caenorhabditis elegans
Source: WormEnrichr library GO Biological Process AutoRIF
Set type: genes linked to the term through PubMed papers that mention both

Genes (30):
- chup-1 (Cholesterol uptake protein 1)
- gst-4 (Glutathione S-transferase 4)
- ced-5 (Dedicator of cytokinesis protein 1)
- skn-1 (BZIP domain-containing protein;Protein skinhead-1)
- ncr-1 (NPC intracellular cholesterol transporter 1 homolog 1)
- rab-35 (Ras-related protein Rab-35)
- sod-3 (Superoxide dismutase)
- nhr-25 (Nuclear hormone receptor family member nhr-25)
- mev-1 (Succinate dehydrogenase cytochrome b560 subunit, mitochondrial)
- ptr-24 (SSD domain-containing protein)
- tbc-10 (Rab-GAP TBC domain-containing protein)
- flcn-1 (Folliculin;Folliculin DENN domain-containing protein;UDENN FLCN/SMCR8-type domain-containing protein)
- ced-7 (ABC transporter ced-7;ABC transporter domain-containing protein)
- rab-5 (small monomeric GTPase)
- grl-21 (Ground-like domain-containing protein)
- ssu-1 (Sulfotransferase ssu-1)
- fzo-1 (Transmembrane GTPase fzo-1)
- cccp-1 (CARD domain-containing protein)
- nhr-1 (Nuclear hormone receptor family member nhr-1;Nuclear receptor domain-containing protein)
- arf-6 (ADP-ribosylation factor 6)
- daf-7 (Dauer larva development regulatory growth factor daf-7)
- rme-4 (UDENN domain-containing protein)
- daf-16 (Forkhead box protein O)
- ttr-11 (Transthyretin-like family protein)
- ced-1 (Cell death abnormality protein 1)
- ced-3 (Cell death protein 3 subunit p17)
- fath-1 (Fatty acid 2-hydroxylase)
- eat-2 (Neuronal acetylcholine receptor subunit eat-2)
- manf-1 (Mesencephalic astrocyte-derived neurotrophic factor homolog)
- ced-2 (Cell death abnormality protein 2;SH3 domain-containing protein)

Set: membrane lipid metabolic process (GO:0006643)
